# Schwartz-Jampel syndrome 1

Organism: Mus musculus
Source: Rat Genome Database disease ontology annotations
Evidence codes: IAGP association of genotype and phenotype; ISO sequence orthology

A syndrome characterized by neuromyotonia and chondrodysplasia that has material basis in hypomorphic mutations in the HSPG2 gene on chromosome 1p36.

Genes annotated directly (1):
- Hspg2 (perlecan (heparan sulfate proteoglycan 2)): IAGP from MouseDO; ISO from OMIM; ISO from ClinVar PMID:11279527

Identifier: DOID:0090005
Synonyms: Aberfeld syndrome; Burton skeletal dysplasia; Burton syndrome; Catel-Hempel syndrome; Catel-Hempel type dysostosis enchondralis metaepiphysaria; Kniest-like dysplasia with pursed lips and ectopia lentis
Parent terms: is a autosomal recessive disease; is a syndrome; is a osteochondrodysplasia; is a Ectopia Lentis; is a Microstomia
